Set: SLC35A2-CDG ORPHA:356961
Species: Homo sapiens
Database: Enrichr library Orphanet Augmented 2021
Set type: genes associated with a disease
Resource: http://www.orphadata.org/

Genes (101):
PDRG1, TM9SF1, AAR2, REEP4, DDOST, YIPF2, UQCC4, ITPA, LYPLA2, PDIA3, TUBA1C, RPN2, RAB5IF, MPDU1, SCAMP3, SLC39A1, YIF1A, SURF4, ADRM1, SF3B4, COPZ1, LRRC59, NR2C2AP, NSDHL, PSENEN,
PDIA4, TMED9, ZDHHC12, MPV17L2, VPS25, DOLK, MRPL49, NELFE, CANT1, SLC35B2, FTSJ1, APRT, KCTD5, FKBPL, MRPL14, BCAP31, DPP3, DCTPP1, EBP, NTMT1, HM13, DPAGT1, GALE, ROMO1, PRDX4,
SLC61A1, METTL1, EFNA4, JAGN1, ORMDL2, PRELID1, SLC39A7, YKT6, SEC13, MYDGF, PUSL1, LMAN2, MCAT, GFUS, ALG3, STOML2, EMC8, SEC61A1, TOMM34, MOGS, APEX2, TBL2, HSD17B10, SDF2L1, TMEM147,
MANF, PHLDA2, CIB1, SEC61B, SLC35A2, LRRC42, BCL2L12, FAM174C, ALG1, SELENOS, EIF6, ARFIP2, STRA13, ADPRS, SLC52A2, P4HB, SLC1A5, SNRPB, TMEM179B, TMEM208, SLC35C1, RCE1, RPN1, TRIB3, ATG101,
KDELR2
